# Inflammatory Dendritic Epidermal Cell (IDEC), Anogenital tract

Organism: Homo sapiens
Source: CellMarker 2.0
Tissue: Anogenital tract
Condition: normal

Marker genes (4):
- ITGAX (integrin subunit alpha X): review (PMID 31156637)
- CD36 (CD36 molecule (CD36 blood group)): review (PMID 31156637)
- FCeR1: review (PMID 31156637)
- HLA-DR: review (PMID 31156637)

Papers: Human Dendritic Cell Subsets, Ontogeny, and Impact on HIV Infection. Frontiers in immunology 2019 (PMID 31156637)
